larval antennal lobe glomerulus 13a
Drosophila melanogaster, Alliance of Genome Resources curated wild-type expression

Glomerulus 13a is located in the larval antennal lobe (LAL), medially to glomerulus 45a, and ventrolateral to glomerulus 1a. It is innervated by an axon from the larval olfactory receptor neuron Or13a (Masuda-Nakagawa et al., 2009).

Identifier: FBbt:00100415
Parent terms: is a embryonic/larval antennal lobe glomerulus

Genes expressed here (1):
- Or13a (Odorant receptor 13a): (larval stage, in situ reporter) PMID:19502424
